Disease: developmental and epileptic encephalopathy 71
Species: Homo sapiens
Database: Rat Genome Database disease ontology annotations
Description: A developmental and epileptic encephalopathy characterized by early neonatal refractory seizures, respiratory failure, structural brain abnormalities and cerebral edema, with death within weeks after birth that has material basis in homozygous or compound heterozygous mutation in GLS on chromosome 2q32.2.
Identifier: DOID:0112207
Synonyms: DEE71; early infantile epileptic encephalopathy 71; EIEE71; glutaminase deficiency with neonatal epileptic encephalopathy
Parent terms: is a early infantile epileptic encephalopathy; is a autosomal recessive disease; is a developmental and epileptic encephalopathy; is a neonatal respiratory failure
Evidence codes: IAGP association of genotype and phenotype

Genes annotated directly (1):
- GLS (glutaminase): IAGP from ClinVar; IAGP from OMIM; IAGP from ClinVar PMID:25741868
